Organism: Caenorhabditis elegans
Source: Gene Ontology annotations
Aspect: molecular function
Evidence codes: IBA biological aspect of ancestor; IDA direct assay; IEA electronic annotation; IMP mutant phenotype

Genes annotated directly (10):
- acr-16 (Acetylcholine receptor subunit alpha-type acr-16): enables, IDA PMID:19020092; IEA
- acr-2 (Acetylcholine receptor subunit beta-type acr-2): enables, IDA PMID:20027209; IEA
- acr-21 (AcetylCholine Receptor): enables, IEA
- acr-3 (Acetylcholine receptor subunit beta-type acr-3): enables, IDA PMID:20027209; IEA
- eat-2 (Neuronal acetylcholine receptor subunit eat-2): enables, IMP PMID:15020415; IEA
- lev-1 (Acetylcholine receptor subunit beta-type lev-1): enables, IMP PMID:15280391; IEA
- lgc-4 (Ligand-gated ion channel 4): enables, IEA
- unc-29 (Acetylcholine receptor subunit beta-type unc-29): enables, IDA PMID:9221782; IEA
- unc-38 (Acetylcholine receptor subunit alpha-type unc-38): enables, IDA PMID:20027209; IEA
- unc-63 (Acetylcholine receptor subunit alpha-type unc-63): enables, IMP PMID:15280391; IDA PMID:20027209; IMP PMID:20966081; IEA

Genes annotated directly: contributes to, IBA | enables, IEA (10):
acr-25, acr-8, acr-19, acr-9, acr-15, acr-10, acr-14, acr-11, acr-6, lev-8

Genes annotated directly: contributes to, IBA (11):
- acr-17 (AcetylCholine Receptor;Neur_chan_memb domain-containing protein)
- acr-18 (AcetylCholine Receptor)
- acr-7 (Acetylcholine receptor subunit alpha-type acr-7)
- lgc-20 (Neurotransmitter-gated ion-channel ligand-binding domain-containing protein)
- lgc-21 (Neurotransmitter-gated ion-channel ligand-binding domain-containing protein)
- lgc-22 (ShKT domain-containing protein)
- lgc-25 (Acetylcholine receptor-like protein cup-4)
- lgc-26 (Acetylcholine receptor-like protein cup-4)
- lgc-27 (Neurotransmitter-gated ion-channel ligand-binding domain-containing protein)
- pbo-5 (Proton-gated ion channel subunit pbo-5)
- pbo-6 (Proton-gated ion channel subunit pbo-6)

GO term: acetylcholine-gated monoatomic cation-selective channel activity
Selectively enables the transmembrane transfer of a cation by a channel that opens upon binding acetylcholine.
Identifier: GO:0022848
Synonyms: acetylcholine-activated cation-selective channel activity; acetylcholine-gated cation channel activity; ionotropic acetylcholine receptor activity; nAChR; nicotinergic acetylcholine receptor activity; nicotinic acetylcholine-activated cation-selective channel activity
Parent terms: is a excitatory extracellular ligand-gated monoatomic ion channel activity; is a postsynaptic neurotransmitter receptor activity; is a ligand-gated monoatomic cation channel activity; is a transmitter-gated monoatomic ion channel activity involved in regulation of postsynaptic membrane potential
